# gap junction-mediated intercellular transport

Organism: Homo sapiens
Source: Gene Ontology annotations
Aspect: biological process
Evidence codes: IBA biological aspect of ancestor; IDA direct assay; IEA electronic annotation; IMP mutant phenotype; ISS sequence or structural similarity

The movement of substances between cells via gap junctions. A gap junction is a fine cytoplasmic channel, found in animal cells, that connects the cytoplasm of one cell to that of an adjacent cell, allowing ions and other molecules to pass freely between the two cells.

Genes annotated directly (6):
- GJA3 (gap junction protein alpha 3): involved in, IDA PMID:30044662; IEA
- GJA8 (gap junction protein alpha 8): involved in, IDA PMID:19756179; IBA; IEA
- GJB2 (gap junction protein beta 2): involved in, IDA PMID:12767933; IDA PMID:21094651; IBA; IEA
- GJB4 (gap junction protein beta 4): involved in, ISS; IEA
- GJB6 (gap junction protein beta 6): involved in, IDA PMID:12767933; IBA
- MIP (major intrinsic protein of lens fiber): acts upstream of positive effect, IMP PMID:11001937

Identifier: GO:1990349
Parent terms: is a intercellular transport
